Disease: Encephalocraniocutaneous Lipomatosis
Species: Homo sapiens
Database: Rat Genome Database disease ontology annotations
Identifier: DOID:9007632
Synonyms: ECCL; Fishman syndrome
Parent terms: is a lipomatosis; is a eye disease; is a Neurocutaneous Syndromes
Evidence codes: EXP inferred from experiment; IAGP association of genotype and phenotype

Genes annotated directly (1):
- FGFR1 (fibroblast growth factor receptor 1): EXP from CTD; IAGP from OMIM; IAGP from ClinVar PMID:10861678; 10 more
